HP_APLASIA_HYPOPLASIA_OF_THE_HUMERUS
Homo sapiens, MSigDB 2026.2.Hs, Human Phenotype Ontology

Aplasia/hypoplasia of the humerus. Absence (due to failure to form) or underdevelopment of the humerus. [https://orcid.org/0000-0002-0736-9199]

Exact source: HP:0006507

Members (37):
AGPS, ALG12, ATP7A, CCN2, ESCO2, FAAP100, FLNA, FLNB, FZD2, GDF5, GNPAT, GNPNAT1, GPC6, GSC, IFT122, IFT140, IHH, KIAA0753, LMBR1, LONP1, MTHFS, MYSM1, NOG, PEX5, POLR3A,
PTBP1, RBM8A, RECQL4, RNU4ATAC, SALL4, SNRPB, SUCLG1, TBX3, TBX5, TGDS, TNFRSF11B, ZIC3
